PHDP (Putative homeodomain protein)
Drosophila melanogaster, TFLink, small- and large-scale evidence

Targets (28):
Alg3, beta-PheRS, CG10584, CG1602, CG31999, CG33303-RA, CG5364, CG8079, dpr19, Drat, elav, Eno, Hex-A, l(2)not2, mRpL41, nej, osp, Pdp1, PIG-G, Polr3E, Rme-8, Rme-8-RA, RpL30, Rrp40, Sin-RC,
Sk2, Sodh2, Sox102F
